phosphatidylethanolamine flippase activity
Mus musculus, Gene Ontology annotations

Catalysis of the movement of phosphatidylethanolamine from the exoplasmic to the cytosolic leaflet of a membrane, using energy from the hydrolysis of ATP.

Identifier: GO:0090555
Synonyms: phosphatidylethanolamine flippase activity (exoplasmic to cytosolic leaflet)
Parent terms: is a glycerophospholipid flippase activity
Aspect: molecular function
Evidence codes: IDA direct assay; IEA electronic annotation; IMP mutant phenotype; ISO sequence orthology; ISS sequence or structural similarity

Genes annotated directly (7):
- Atp11c (ATPase, class VI, type 11C): enables, ISO
- Abca4 (ATP-binding cassette, sub-family A member 4): enables, IEA; ISO
- Atp11a (ATPase, class VI, type 11A): enables, ISS; ISO
- Abcb1a (ATP-binding cassette, sub-family B member 1A): enables, IDA (part of phospholipid translocation) PMID:8898203; ISO
- Atp8a2 (ATPase, aminophospholipid transporter-like, class I, type 8A, member 2): enables, ISS
- Abcb1b (ATP-binding cassette, sub-family B member 1B): enables, ISO
- Atp8b5 (ATPase, class I, type 8B, member 5): enables, IMP PMID:19657017
